# CORL47 LUNG

Organism: Homo sapiens
Source: Enrichr library Cancer Cell Line Encyclopedia
Set type: genes highly expressed in a cancer cell line relative to other lines
Resource: https://portals.broadinstitute.org/ccle/home

Genes (334):
SEPTIN3, ABLIM2, ACP4, ACTL6B, ADCY5, ADGRB3, ADGRL3, ADO, AMBN, AMER2, APOL4, ARB2A, ARC, ARL6, ARX, ASCL1, ATCAY, ATP4B, ATP6V1G2, ATP6V1G3, BEST4, BHLHE22, C22orf39, C2orf81, C6orf118,
C9orf72, CABP7, CACNA1A, CAMK2B, CAMK2N2, CAP1, CCDC38, CCDC88B, CCK, CCKBR, CCL27, CDH8, CDK5R1, CDK5R2, CDKAL1, CELF4, CELF5, CFAP91, CHD5, CHGA, CNTNAP2, CPLX1, CRABP1, CRB1, CXXC4,
CYP19A1, CYP46A1, CYYR1, DACH2, DAPL1, DCUN1D2, DDX25, DGKB, DIRAS1, DIRAS2, DLX2, DLX5, DLX6, DNAJC6, DPP10, DPP6, DSPP, DUSP26, DUSP8, EIF4E, ELAPOR1, ELAVL1, ELAVL3, ELAVL4, ENPP7,
EPHA7, ERBB4, ERICH3, ERICH5, ESRRG, EXOC3-AS1, EYA1, FAM110B, FAM131B, FAM222A, FAM238C, FBLL1, FBLN7, FGF12, FGF14, FLJ22184, FLJ31356, FLJ35390, FOLR2, FOXG1, FOXI1, FUT1, FXYD6, GADD45G, GCK,
GLB1L3, GNAO1, GNAO1-AS1, GNAZ, GNG4, GPM6A, GRIA2, GRIA4, GRIN3A, GRP, H1-5, HCN3, HCN4, HDAC9, HEPACAM2, HMGB3P1, HMX2, HSD11B1L, HTR3A, IGSF22, IMMP1L, INPPL1, INSM1, ISL1, JAKMIP1,
JPH3, KCNA1, KCNA4, KCNC1, KCND2, KCNH3, KCNJ6, KCNMB2, KCNT2, KCTD16, KHDRBS2, KIAA0087, KIF1A, KIF5C, KISS1R, KLHL32, KSR2, LHFPL3, LHX8, LILRA4, LILRB5, LINC00261, LINC01551, LINC02078, LINC02210,
LINC03040, LINGO2, LKAAEAR1, LMO3, LOC100129794, LOC100134361, LOC100144604, LOC100498859, LOC100505483, LOC100505624, LOC100505659, LOC100506480, LOC100506553, LOC100506790, LOC100506851, LOC100507043, LOC100507146, LOC100507164, LOC100507244, LOC100507267, LOC100507299, LOC100507353, LOC100507419, LOC145837, LOC146336,
LOC283481, LOC284648, LOC388780, LOC389023, LOC400604, LOC441869, LOC728052, LRP2BP, LRRC10B, LRTM2, LY6H, MAGEA11, MAML3, MAP6, MAPT, MCF2L2, MESP1, MGC2889, MIAT, MIR7-3HG, MKRN7P, MOAP1, MORN3, MS4A8, MTURN,
MYCL, MYT1, NAT16, NDST4, NECAB2, NEGR1, NELL1, NEXMIF, NKAIN2, NKX2-2, NOL4, NOTCH4, NPPA, NR2F1, NRSN1, NRXN1, NRXN2, NSG2, NTS, NYAP1, OR10H1, OR51E1, OR51E2, PAGE1, PAK5,
PAX1, PCDH8, PCSK1, PCSK2, PDE1A, PEX5L, PGAM2, PHF21B, PIN1P1, PIPOX, PLEKHG4B, PLN, PON1, POU3F2, POU4F2, PPDPFL, PPFIA2, PPT1, PRDM12, PRDM13, PRSS1, PTCHD1, PTP4A3, RAB3A, RAB3C,
RAB9B, RALGPS1, RALYL, RAMP2, RAPGEF4, RASGEF1B, RBFOX1, RNF183, RNF187, RNPS1, RPS6KA6, RTN1, RUNDC3A, RUNDC3B, S100Z, SACK1F, SBK1, SCG3, SCGN, SCN1A, SCN3A, SCNN1A, SDK1, SDK2, SERP2,
SERTM1, SEZ6, SFRP5, SH3GL2, SHC2, SHISA8, SIX6, SLC12A1, SLC35D3, SLC5A10, SLCO5A1, SNAP91, SNCB, SNORD8, SOX1, SP8, SPATA25, SPMIP6, SRCIN1, ST18, ST6GAL2, ST8SIA3, ST8SIA5, STXBP5L, SUN1,
SV2B, SVOP, SYP, SYT4, TAC4, TAFA1, TAFA4, TAGLN3, TBC1D21, TBCCD1, TCEAL2, TMEFF2, TMEM176A, TMEM201, TMEM270, TMEM74, TMOD2, TRIM36, TRIM9, TRPM8, TSSK4, TTTY15, TXLNB, UNC13A, UNC5A,
UNC79, UNC80, VASH1, WIPF3, WNT8A, XK, ZIC3, ZIC5, ZNF620
